GO term: rRNA (guanine-N7-)-methyltransferase activity
Species: Pseudomonas aeruginosa PAO1
Database: Gene Ontology annotations
Description: Catalysis of the reaction: S-adenosyl-L-methionine + rRNA = S-adenosyl-L-homocysteine + rRNA containing N7-methylguanine.
Identifier: GO:0070043
Parent terms: is a N-methyltransferase activity; is a rRNA (guanine) methyltransferase activity
Aspect: molecular function
Evidence codes: IBA biological aspect of ancestor; IEA electronic annotation

Genes annotated directly (2):
- PA3048 (ribosomal RNA large subunit methyltransferase K/L): enables, IBA; IEA
- rsmG: enables, IBA; IEA
